GO term: response to virus
Species: Drosophila melanogaster
Database: Gene Ontology annotations
Description: Any process that results in a change in state or activity of a cell or an organism (in terms of movement, secretion, enzyme production, gene expression, etc.) as a result of a stimulus from a virus.
Identifier: GO:0009615
Synonyms: response to viruses
Parent terms: is a response to other organism
Child terms with annotated genes: detection of virus (4); defense response to virus (52); cellular response to virus (16)
Aspect: biological process
Evidence codes: IEP expression pattern; IMP mutant phenotype

Genes annotated directly (4):
- TotF (Turandot F): involved in, IMP PMID:37796127
- CG43775 (uncharacterized protein): involved in, IMP PMID:37796127
- EbpIII (Ejaculatory bulb protein III): involved in, IEP PMID:12899697
- G9a (G9a): acts upstream of, IMP PMID:25880195

Further genes annotated to more specific terms (63):
AGO2, Atg18a, B52, cactin, Cdk12, CecA1, CecA2, CecB, CecC, CG12780, CG9008, cGlr1, cGlr2, cnk, CRIF, Dcr-2, Ddx56, Diedel, DIP1, Dis3, Dsor1, FoxK, hop, IKKbeta, IKKepsilon,
key, ksr, Listericin, lncRNA:Vinr, Mtr4, Nazo, Npl4, PGRP-LC, PGRP-LE, r2d2, Ras85D, Rassf, Rel, rl, RNASEK, Rrp4, Rrp6, Sarm, Sec61alpha, Ski6, snoRNA:185, snoRNA:U3:9B, Sos, Srg1, Srg2,
Srg3, Stat92E, Sting, Taf11, Tak1, TER94, Tl, Toll-7, Ufd1, Usp14, Vago, vir-1, Zcchc7
